Disease: Hypogonadotropic Hypogonadism 25 with Anosmia
Species: Rattus norvegicus
Database: Rat Genome Database disease ontology annotations
Identifier: DOID:9001845
Synonyms: HH25
Parent terms: is a hypogonadotropic hypogonadism; is a Congenital Anosmia
Evidence codes: ISO sequence orthology

Genes annotated directly (1):
- Ndnf (neuron-derived neurotrophic factor): ISO from OMIM; ISO from ClinVar PMID:25741868
